Gene set: Schistosomiasis
Species: Homo sapiens
Database: Enrichr library Jensen DISEASES
Set type: genes associated with a disease
Resource: http://diseases.jensenlab.org/

Genes (38):
LINC00293, CTSB, IL13, LGMN, WDR44, CHRM2, IL2, SRCIN1, TSPAN2, IL4, INTS6L, TAGLN, GSR, THBS2, EPGN, SNAI1, CD4, FBRS, ALB, GLRX, TNF, STH, GAPDH, IL5, TGFB1,
CD79A, IL17A, IL10, HPGDS, AOX1, RNASE3, PMM1, GOT2, CDC42SE1, TPI1, TXNRD3, FAM53B, ITSN2
